Organism: Xenopus tropicalis
Source: Gene Ontology annotations
Aspect: molecular function
Evidence codes: IBA biological aspect of ancestor

Genes annotated directly (2):
- slc25a53 (solute carrier family 25 member 53): enables, IBA
- slc25a17 (solute carrier family 25 member 17): enables, IBA

GO term: NAD transmembrane transporter activity
Enables the transfer of NAD from one side of a membrane to the other.
Identifier: GO:0051724
Synonyms: NAD (oxidized) transporter activity; NAD (reduced) transporter activity; NAD+ transporter activity; NADH transporter activity; nicotinamide adenine dinucleotide transmembrane transporter activity; oxidized NAD transporter activity
Parent terms: is a adenine nucleotide transmembrane transporter activity
